Organism: Homo sapiens
Source: Harmonizome dataset HMDB Metabolites of Enzymes
Set type: metabolite
Association: protein-metabolite associations by manual literature curation
Measurement: association by literature curation

Genes (108):
PLCB4, LIPF, PNLIPRP2, DGKI, PRKCE, PRKD3, STAC3, AKAP13, ROCK1, PCYT1A, PLCB2, DGKH, SLC27A1, DGKG, UNC13C, PLCB3, PLCD4, PLCD1, CEL, MYO9B, PITPNM1, PRKCQ, ARHGEF28, ARAF, PLCD3,
VAV2, BRAF, PLCZ1, CHPT1, PNPLA3, PLCG2, PLPP3, CDS2, CIT, RAPGEF2, PLCH1, PRKD1, MOGAT3, LIPE, DGAT1, UNC13B, DGAT2L6, TNS2, AWAT2, RASGRP2, CDC42BPA, ARHGAP45, TRPC3, PLEKHM1, PRKCI,
CDS1, DGKE, PRKCA, PLEKHM3, GMIP, DEF8, SGMS2, PLCE1, CDIPT, UNC13A, DGKQ, TRPC6, PLCH2, ARHGAP29, RASGRP1, AWAT1, PNLIPRP1, PGS1, MOGAT2, PRKCH, RASSF1, KSR1, PRKD2, PLPP1, ARHGEF2,
DAGLA, PRKCZ, CDC42BPG, AGK, PRKCG, SGMS1, LIPC, PLCB1, TRPC7, DGKB, PLPP2, DGKA, PRKCD, PNLIP, PRKCB, LIPG, ROCK2, DGKK, PNPLA4, CDC42BPB, PNLIPRP3, RASGRP4, RAF1, PNPLA2, DGKD,
GAL3ST1, PLCG1, DAGLB, LPL, DGAT2, MOGAT1, KSR2, VAV3

Set: DG(22:1n9/0:0/20:5n3)
Link: http://www.hmdb.ca/metabolites/HMDB56264
